microRNA set: Hepatitis c virus infection
Species: Homo sapiens
Database: miEAA, MNDR precursor

microRNAs (41):
- hsa-mir-638
- hsa-let-7b
- hsa-let-7d
- hsa-mir-29a
- hsa-mir-26b
- hsa-mir-224
- hsa-mir-199a-2
- hsa-mir-449a
- hsa-mir-146a
- hsa-mir-16-2
- hsa-mir-199a-1
- hsa-mir-27a
- hsa-mir-23a
- hsa-mir-1181
- hsa-mir-29b-1
- hsa-mir-143
- hsa-mir-372
- hsa-mir-199b
- hsa-mir-29b-2
- hsa-mir-155
- hsa-mir-24-2
- hsa-mir-107
- hsa-mir-20a
- hsa-mir-16-1
- hsa-mir-491
- hsa-mir-34a
- hsa-mir-376c
- hsa-mir-182
- hsa-mir-21
- hsa-mir-15b
- hsa-mir-122
- hsa-mir-29c
- hsa-mir-342
- hsa-mir-28
- hsa-mir-149
- hsa-mir-196b
- hsa-mir-142
- hsa-mir-24-1
- hsa-mir-130a
- hsa-mir-196a-1
- hsa-mir-126
